Organism: Canis lupus familiaris
Source: Gene Ontology annotations
Aspect: biological process
Evidence codes: IBA biological aspect of ancestor; IEA electronic annotation

Genes annotated directly (2):
- LATS1 (large tumor suppressor kinase 1): involved in, IBA; IEA
- LATS2 (large tumor suppressor kinase 2): involved in, IBA; IEA

Further genes annotated to more specific terms (21):
ACACB, BMP10, BMPR1A, DUSP6, EDN1, ERBB4, GSK3A, LOC119868748, NOG, NOTCH1, PROX1, SLC6A4, SMO, TBX2, TBX20, TBX5, WWC1, WWC2, WWC3, YAP1, ZFPM2

GO term: regulation of organ growth
Any process that modulates the frequency, rate or extent of growth of an organ of an organism.
Identifier: GO:0046620
Parent terms: is a regulation of developmental growth; is a regulation of multicellular organismal process
Regulates: regulates organ growth
Child terms with annotated genes: negative regulation of organ growth (8); positive regulation of organ growth (12); regulation of heart growth (15)
